Organism: Drosophila melanogaster
Source: FlyBase phenotype annotations (phenotypic class, or the anatomical structure affected)

Genes whose perturbation gives this phenotype (2):
- l(1)ts1251 (lethal (1) ts1251): l(1)ts1251<1>
- Uba1 (Ubiquitin activating enzyme 1): Uba1<B1> PMID:19366732

Phenotype: humeral disc
Dorsal imaginal disc of the prothoracic segment that is the precursor of structures of the adult dorsal prothorax including the humerus.
Identifier: FBbt:00001777
Synonyms: dorsal prothoracic disc
Parent terms: is a dorsal thoracic disc; part of larval prothoracic segment
